Compounds and their targets, Probes & Drugs
Organism: Homo sapiens

PD136712: ABHD6 (covalent)
PD136713: ABHD6 (covalent)
PD135066: ABHD6 (covalent; biochemical pActivity 5.6); DAGLA (covalent; biochemical pActivity 7.7; cellular pActivity 7.7)
PD135068: ABHD6 (covalent; biochemical pActivity 6.9); DAGLA (covalent; biochemical pActivity 8.1; cellular pActivity 8.1)
PD135070: ABHD6 (covalent; biochemical pActivity 7.3); DAGLA (covalent; biochemical pActivity 9.1; cellular pActivity 9.1)
PD135071: ABHD6 (covalent; biochemical pActivity 7.4); DAGLA (covalent; biochemical pActivity 9.2; cellular pActivity 9.2)
DH376: ABHD6 (covalent; biochemical pActivity 8.57); DAGLB (inhibitor; biochemical pActivity 8.6; cellular pActivity 8.3); DAGLA (inhibitor; covalent; biochemical pActivity 8.55; cellular pActivity 8.9)
KT182: ABHD6 (covalent; biochemical pActivity 8.77; cellular pActivity 9.62)
KT185: ABHD6 (covalent; biochemical pActivity 8.89; cellular pActivity 9.28)
KT203: ABHD6 (covalent; biochemical pActivity 9.09; cellular pActivity 9.51)
WWL123: ABHD6 (inhibitor; biochemical pActivity 6.4)
WWL70: ABHD6 (inhibitor; biochemical pActivity 7.2; cellular pActivity 7.16)
PD081067: ABL (biochemical pActivity 4.78); ABL1 (biochemical pActivity 4.78); EGFR (biochemical pActivity 7.02; cellular pActivity 5.82)
PF-05883083: ABL1 (biochemical pActivity 10.22); BCR (biochemical pActivity 10.22)
PD174469: ABL1 (biochemical pActivity 10.7)
PD174470: ABL1 (biochemical pActivity 10.7)
PD181647: ABL1 (biochemical pActivity 4.0); ABL2 (biochemical pActivity 4.0); EGFR (cellular pActivity 5.06)
CGP-59326: ABL1 (biochemical pActivity 4.39); ABL2 (biochemical pActivity 4.39); EGFR (biochemical pActivity 7.57; cellular pActivity 6.52)
PD083252: ABL1 (biochemical pActivity 4.52); ABL2 (biochemical pActivity 4.52); EGFR (biochemical pActivity 8.22; cellular pActivity 7.57)
NSC 405303: ABL1 (biochemical pActivity 4.75)
EPQpYEEIPIYL: ABL1 (biochemical pActivity 4.82; cellular pActivity 5.54); SRC (biochemical pActivity 6.1; cellular pActivity 6.1)
AP-24226: ABL1 (biochemical pActivity 4.84); SRC (biochemical pActivity 5.16)
Mebendazole-amine: ABL1 (biochemical pActivity 5.0); CDPK1 (biochemical pActivity 6.64); FABP6 (cellular pActivity 4.89)
PD091156: ABL1 (biochemical pActivity 5.14); SRC (biochemical pActivity 6.16); ADORA1 (cellular pActivity 5.0)
Imatinib impurities3: ABL1 (biochemical pActivity 5.16); KIT (biochemical pActivity 6.61); PDGFRA (biochemical pActivity 6.86)
SIAIS100: ABL1 (biochemical pActivity 5.32); BCR (cellular pActivity 6.94)
PD080726: ABL1 (biochemical pActivity 5.33); SRC (cellular pActivity 7.68)
BAS-09534324: ABL1 (biochemical pActivity 5.7); SRC (biochemical pActivity 5.39)
PD185443: ABL1 (biochemical pActivity 5.75; cellular pActivity 4.87); SRC (biochemical pActivity 5.26; cellular pActivity 4.93)
PD091080: ABL1 (biochemical pActivity 5.82)
PKC-IN-6: ABL1 (biochemical pActivity 5.82); BCR (biochemical pActivity 5.82)
BAS-0338872: ABL1 (biochemical pActivity 5.89); SRC (biochemical pActivity 5.7)
PD241480: ABL1 (biochemical pActivity 5.9)
PD092078: ABL1 (biochemical pActivity 5.9); SRC (biochemical pActivity 6.57)
PD083386: ABL1 (biochemical pActivity 5.97; cellular pActivity 5.97); SRC (biochemical pActivity 7.72; cellular pActivity 7.7)
BAS-00672722: ABL1 (biochemical pActivity 6.0); SRC (biochemical pActivity 5.27)
PD091094: ABL1 (biochemical pActivity 6.01); SRC (biochemical pActivity 5.59)
PD091096: ABL1 (biochemical pActivity 6.06); SRC (biochemical pActivity 6.5)
PD134585: ABL1 (biochemical pActivity 6.18); BCR (biochemical pActivity 7.82)
PD217705: ABL1 (biochemical pActivity 6.21)
